Organism: Homo sapiens
Source: Harmonizome dataset DGIdb Drug Targets 2026
Set type: drug
Association: protein-drug associations by data aggregation and curation
Measurement: association by data aggregation

Genes (9):
TSSK1B, DYRK3, TTK, LTK, CLK2, MAPK9, LRRK2, MAPK10, MAPK8

Gene list: COMPOUND 20 [PMID: 30998356]
Link: https://dgidb.org/results?searchType=drug&searchTerms=COMPOUND 20 [PMID: 30998356]
